GO term: dihydropyrimidinase activity
Species: Xenopus tropicalis
Database: Gene Ontology annotations
Description: Catalysis of the reaction: 5,6-dihydrouracil + H2O = 3-ureidopropionate.
Identifier: GO:0004157
Parent terms: is a hydrolase activity, acting on carbon-nitrogen (but not peptide) bonds, in cyclic amides
Aspect: molecular function
Evidence codes: IBA biological aspect of ancestor

Genes annotated directly (1):
- dpys (dihydropyrimidinase): enables, IBA

Shown not to apply (5):
- dpysl2 (dihydropyrimidinase like 2): enables, IBA
- dpysl5 (dihydropyrimidinase like 5): enables, IBA
- dpysl3 (dihydropyrimidinase like 3): enables, IBA
- dpysl4 (dihydropyrimidinase like 4): enables, IBA
- crmp1 (collapsin response mediator protein 1): enables, IBA
